CCDC25 (Homo sapiens): relations recorded in curated interaction databases

CCDC25 interacts with ACTB (BioGRID) [PMID 34079125]; AGTR1 (IntAct/BioGRID) [PMID 28298427]; ANLN (BioGRID) [PMID 31586073]; BCAR3 (BioGRID) [PMID 33961781]; CBX3 (BioGRID) [PMID 34079125]; CHMP4C (BioGRID) [PMID 31586073]; CIT (BioGRID) [PMID 31586073]; CRIPT (BioGRID) [PMID 35831314]; EGFR (IntAct/BioGRID) [PMID 35384245]; ELAVL1 (BioGRID) [PMID 19322201]; ESR2 (IntAct) [PMID 25604459]; GBF1 (BioGRID) [PMID 31519766]; GMCL1 (IntAct/BioGRID) [PMID 25416956]; H2BC10 (IntAct/BioGRID) [PMID 25281560, 34079125]; H2BC4 (IntAct/BioGRID) [PMID 25281560, 34079125]; H2BC6 (IntAct/BioGRID) [PMID 25281560, 34079125]; H2BC7 (IntAct/BioGRID) [PMID 25281560, 34079125]; H2BC8 (IntAct/BioGRID) [PMID 25281560, 34079125]; HNF4A (BIND) [PMID 14988562]; KIF14 (BioGRID) [PMID 31586073]; KIF20A (BioGRID) [PMID 31586073]; KRAS (BioGRID) [PMID 30639242]; MOV10 (BioGRID) [PMID 22658674]; NPEPL1 (BioGRID) [PMID 26344197]; NXF1 (BioGRID) [PMID 22658674].
CCDC25 interacts with OR5F1 (IntAct/BioGRID) [PMID 26186194, 28514442]; PHGDH (BioGRID) [PMID 26344197]; PLEKHF2 (IntAct/BioGRID) [PMID 32296183]; PRNP (BioGRID) [PMID 36543142]; RAB5A (BioGRID) [PMID 34079125]; RDH12 (BioGRID) [PMID 26186194]; RMDN3 (BioGRID) [PMID 32877691]; RYK (IntAct/BioGRID) [PMID 35384245]; SF1 (BioGRID) [PMID 26344197]; SLC25A32 (IntAct/BioGRID) [PMID 26186194, 28514442, 33961781]; SMAD2 (IntAct) [PMID 20195357]; TJP2 (BioGRID) [PMID 34079125]; TRIM23 (IntAct/BioGRID) [PMID 25416956]; TRIM67 (BioGRID) [PMID 36215168]; YAP1 (BioGRID) [PMID 30472188]; ZRANB1 (BioGRID) [PMID 35944360].